Organism: Canis lupus familiaris
Source: Gene Ontology annotations
Aspect: biological process
Evidence codes: IEA electronic annotation

Genes annotated directly (1):
- CD3G (CD3 gamma subunit of T-cell receptor complex): involved in, IEA

Further genes annotated to more specific terms (17):
A0A8I3MYY9, BBC3, BCL10, BIRC7, BMP4, FADD, IL10, IRS2, LGALS3, LOC119874625, MIF, PDCD1, PERP, PRELID1, PRKD2, ST3GAL1, TSC22D3

GO term: regulation of lymphocyte apoptotic process
Any process that modulates the occurrence or rate of lymphocyte death by apoptotic process.
Identifier: GO:0070228
Parent terms: is a regulation of leukocyte apoptotic process
Regulates: regulates lymphocyte apoptotic process
Child terms with annotated genes: regulation of B cell apoptotic process (4); negative regulation of lymphocyte apoptotic process (9); positive regulation of lymphocyte apoptotic process (5); regulation of T cell apoptotic process (12); regulation of natural killer cell apoptotic process (1)
